Organism: Homo sapiens
Source: Harmonizome dataset GO Biological Process Annotations
Set type: biological process
Association: gene-biological process associations from curated gene annotations
Measurement: association by literature curation

Genes (33):
GNAI3 EDN1 CCR2 GALR1 NPR3 LTB4R2 PRKCA NPY2R EDNRB GNAI2 GPR87 PDE2A PALM APLP1 GRM8 DRD2 P2RY13 DRD4 GABBR2 GABBR1 GRM3 HTR1B ADRA2A HRH3 HRH4
GRM2 EDNRA DRD3 GALR2 OPRM1 GRM7 GALR3 AKAP6

Set: negative regulation of camp biosynthetic process
Any process that stops, prevents, or reduces the frequency, rate or extent of the chemical reactions and pathways resulting in the formation of the nucleotide cAMP (cyclic AMP, adenosine 3',5'-cyclophosphate). (Gene Ontology, GO_0030818)
Link: http://amigo.geneontology.org/amigo/term/GO:0030818
